small-subunit processome assembly
Macaca mulatta, Gene Ontology annotations

The aggregation, arrangement and bonding together of proteins and RNA molecules to form a small-subunit processome.

Identifier: GO:0034462
Synonyms: small subunit processome assembly; SSU processome assembly
Parent terms: is a protein-RNA complex assembly; part of cytosolic small ribosomal subunit assembly
Aspect: biological process
Evidence codes: IBA biological aspect of ancestor; IEA electronic annotation

Genes annotated directly (3):
- ABT1 (activator of basal transcription 1): involved in, IBA
- PRKDC (protein kinase, DNA-activated, catalytic subunit): involved in, IEA
- XRCC5 (X-ray repair cross complementing 5): involved in, IEA
